Organism: Homo sapiens
Source: Enrichr library Jensen DISEASES
Set type: genes associated with a disease
Resource: http://diseases.jensenlab.org/

Genes (34):
TSPYL1, SRY, FOXL2, PRYP3, KIT, CDY1B, DMRT2, USP9Y, TSPY1, WT1, TSPY10, PRY2, RBMY1A1, POU5F1, DDX3Y, PRY, TTTY2, MIR3713, SOX9, CDY1, ZFY, PRYP4, SOX17, VCY1B, TTTY1,
BPY2, DAZ1, DMRT1, RPS4Y1, NANOG, BPY2C, BPY2B, TSPYL2, VCY

Gene set: Gonadoblastoma
